Waardenburg syndrome 2F
Homo sapiens, GenCC gene-disease validity submissions

Identifier: MONDO:0030983

Genes (1):
- KITLG (KIT ligand): limited (autosomal recessive, Ambry Genetics); limited (unknown, Labcorp Genetics (formerly Invitae)) PMID:26522471 PMID:28504826
